Organism: Danio rerio
Source: Alliance of Genome Resources disease annotations
Evidence codes: IEA electronic annotation

Associated genes (1):
- mars1 (methionyl-tRNA synthetase 1): implicated via orthology, IEA based on MARS1 (Hsa)

Disease: nonphotosensitive trichothiodystrophy 9
A nonphotosensitive trichothiodystrophy that is characterized by brittle hair and nails and scaly skin, accompanied by failure to thrive, microcephaly, and neuromotor developmental delay that has material basis in homozygous mutation in the MARS1 gene on chromosome 12q13.
Identifier: DOID:0061024
Synonyms: TTD9
Parent terms: is a autosomal recessive disease; is a nonphotosensitive trichothiodystrophy
